# neurodevelopmental disorder with structural brain abnormalities and craniofacial abnormalities

Organism: Drosophila melanogaster
Source: Alliance of Genome Resources disease annotations
Evidence codes: IEA electronic annotation

A congenital nervous system abnormality characterized by ventriculomegaly, cerebellar hypoplasia, corpus callosum agenesis, abnormal head size, and abnormal craniofacial and skeletal defects including bilateral clubfeet that has material basis in homozygous mutation in the SNAPIN gene on chromosome 1q21.

Associated genes (1):
- Snapin (SNAP associated protein): implicated via orthology, IEA based on SNAPIN (Hsa)

Identifier: DOID:0070714
Synonyms: NEDBAC
Parent terms: is a autosomal recessive disease; is a congenital nervous system abnormality
